inguinal hernia
Homo sapiens, Rat Genome Database disease ontology annotations

An intestinal disease characterized by a protrusion of abdominal cavity contests through the inguinal canal.

Identifier: DOID:0060320
Synonyms: Direct Inguinal Hernia; Direct Inguinal Hernias; Indirect Inguinal Hernia; Indirect Inguinal Hernias; Inguinal Hernias
Parent terms: is a intestinal disease; is a Abdominal Hernia
Evidence codes: EXP inferred from experiment; IAGP association of genotype and phenotype

Genes annotated directly (58):
- TGFBR2 (transforming growth factor beta receptor 2): EXP from CTD PMID:16885183; IAGP from ClinVar PMID:25741868
- IFT172 (intraflagellar transport 172): IAGP from ClinVar PMID:25741868
- IRAK1 (interleukin 1 receptor associated kinase 1): IAGP from ClinVar PMID:25741868
- EZH1 (enhancer of zeste 1 polycomb repressive complex 2 subunit): IAGP from ClinVar PMID:25741868
- SLC6A1 (solute carrier family 6 member 1): IAGP from ClinVar PMID:25741868
- TRPM4 (transient receptor potential cation channel subfamily M member 4): IAGP from ClinVar PMID:21887725
- ACTB (actin beta): IAGP from ClinVar PMID:25741868
- TNXB (tenascin XB): IAGP from ClinVar PMID:25741868
- TNRC6B (trinucleotide repeat containing adaptor 6B): IAGP from ClinVar PMID:25741868
- PTCH1 (patched 1): IAGP from ClinVar PMID:16301862
- COL5A1 (collagen type V alpha 1 chain): IAGP from ClinVar PMID:25741868
- FBN2 (fibrillin 2): IAGP from ClinVar PMID:17576681
- GRIN2B (glutamate ionotropic receptor NMDA type subunit 2B): IAGP from ClinVar PMID:28492532
- SMARCC2 (SWI/SNF related BAF chromatin remodeling complex subunit C2): IAGP from ClinVar PMID:25741868
- MKS1 (MKS transition zone complex subunit 1): IAGP from ClinVar PMID:16415886
- MT-TL1 (mitochondrially encoded tRNA leucine 1 (UUA/G)): IAGP from ClinVar PMID:10799437
- PDCD10 (programmed cell death 10): IAGP from ClinVar PMID:15543491
- IDUA (alpha-L-iduronidase): IAGP from ClinVar PMID:25741868
- NONO (non-POU domain containing octamer binding): IAGP from ClinVar PMID:25741868
- FER (FER tyrosine kinase): IAGP from ClinVar PMID:25741868
- PCGF2 (polycomb group ring finger 2): IAGP from ClinVar PMID:25533962
- FRAS1 (Fraser extracellular matrix complex subunit 1): IAGP from ClinVar PMID:24700879
- SLC26A3 (solute carrier family 26 member 3): IAGP from ClinVar PMID:25741868
- DDX3X (DEAD-box helicase 3 X-linked): IAGP from ClinVar PMID:22722829
- IDS (iduronate 2-sulfatase): IAGP from ClinVar PMID:10215411
- SLC19A2 (solute carrier family 19 member 2): IAGP from ClinVar PMID:19643445
- EP300 (EP300 lysine acetyltransferase): IAGP from ClinVar PMID:25741868
- WWOX (WW domain containing oxidoreductase): IAGP from ClinVar PMID:16199547
- ERF (ETS2 repressor factor): IAGP from ClinVar PMID:25741868
- VPS13B (vacuolar protein sorting 13 homolog B): IAGP from ClinVar PMID:23352163
- ELN (elastin): IAGP from ClinVar PMID:25741868
- NSD1 (nuclear receptor binding SET domain protein 1): IAGP from ClinVar PMID:12464997
- HNF1A (HNF1 homeobox A): IAGP from ClinVar PMID:25741868
- EFEMP1 (EGF-like fibulin extracellular matrix protein 1): IAGP from ClinVar PMID:25741868; IAGP from ClinVar PMID:28492532
- SMC3 (structural maintenance of chromosomes 3): IAGP from ClinVar PMID:25741868
- EHMT1 (euchromatic histone lysine methyltransferase 1): IAGP from ClinVar PMID:25741868
- HTRA1 (HtrA serine peptidase 1): IAGP from ClinVar PMID:25741868
- CELSR1 (cadherin EGF LAG seven-pass G-type receptor 1): IAGP from ClinVar PMID:25741868
- KCNA1 (potassium voltage-gated channel subfamily A member 1): IAGP from ClinVar PMID:23349320
- GHSR (growth hormone secretagogue receptor): IAGP from ClinVar PMID:14715843
- SLC2A10 (solute carrier family 2 member 10): IAGP from ClinVar PMID:16550171
- ACTL6A (actin like 6A): IAGP from ClinVar PMID:25741868
- FBN1 (fibrillin 1): IAGP from ClinVar PMID:16571647; IAGP from ClinVar PMID:25741868
- TRAF7 (TNF receptor associated factor 7): IAGP from ClinVar PMID:25741868
- CC2D2A (coiled-coil and C2 domain containing 2A): IAGP from ClinVar PMID:19574260
- POGZ (pogo transposable element derived with ZNF domain): IAGP from ClinVar PMID:21518873
- NEB (nebulin): IAGP from ClinVar PMID:25741868
- CEMIP2 (cell migration inducing hyaluronidase 2): IAGP from ClinVar PMID:25741868
- CUL4B (cullin 4B): IAGP from ClinVar PMID:25741868
- ZSWIM6 (zinc finger SWIM-type containing 6): IAGP from ClinVar PMID:25741868
- ABCC9 (ATP binding cassette subfamily C member 9): IAGP from ClinVar PMID:22608503
- PGM1 (phosphoglucomutase 1): IAGP from ClinVar PMID:19625727
- ALX4 (ALX homeobox 4): IAGP from ClinVar PMID:19692347
- USP9X (ubiquitin specific peptidase 9 X-linked): IAGP from ClinVar PMID:25741868
- UGP2 (UDP-glucose pyrophosphorylase 2): IAGP from ClinVar PMID:25741868
- PIGQ (phosphatidylinositol glycan anchor biosynthesis class Q): IAGP from ClinVar PMID:16199547
- MECP2 (methyl-CpG binding protein 2): IAGP from ClinVar PMID:28186668
- FGD1 (FYVE, RhoGEF and PH domain containing 1): IAGP from ClinVar PMID:25741868

Genes annotated directly: IAGP from ClinVar (8):
KMT2A, SYNGAP1, SETD5, MED13L, SIN3A, KDM5B, CIC, AFF2
